Organism: Rattus norvegicus
Source: miEAA, GO Annotations indirect mature

microRNAs (4):
- rno-miR-21-5p
- rno-miR-27a-3p
- rno-miR-423-3p
- rno-miR-499-5p

microRNA set: negative regulation of cytokine production involved in inflammatory response (GO:1900016)
